Organism: Homo sapiens
Source: Enrichr library DisGeNET
Set type: genes associated with a disease
Resource: https://www.disgenet.org

Genes (29):
BCL2, JAK3, FGFR1, IL9, CD44, TRIP11, TYK2, XRCC5, IGH, IL3, CDKN2A, NOTCH1, ATM, EPM2A, BRCA1, TCP1, STAT5B, MLH1, MTHFR, CCND1, MYC, FLT3, PDGFRA, SOX11, BCL10,
TET2, STAT5A, CXCR5, CD99

Gene set: Lymphoid neoplasm
